Organism: Homo sapiens
Source: Harmonizome dataset DGIdb Drug Targets 2026
Set type: drug
Association: protein-drug associations by data aggregation and curation
Measurement: association by data aggregation

Genes (32):
SLC7A5, CACNA2D2, ENO2, CACNA2D1, CACNG8, CACNG5, CACNG7, CACNG6, CACNG4, CACNG3, CACNA2D4, CACNA2D3, CACNG2, CACNA1B, CACNB1, CACNB4, CACNB3, CACNA1E, CACNB2, CACNA1A, KCNQ3, CACNG1, KCNQ5, CACNA1I, CACNA1G,
NOS1, CACNA1F, CACNA1D, CACNA1H, CACNA1S, CACNA1C, ABCB1

Gene list: GABAPENTIN
Link: https://dgidb.org/results?searchType=drug&searchTerms=GABAPENTIN
